# decreased RNA catabolic process

Organism: Schizosaccharomyces pombe
Source: PomBase single-locus phenotype annotations

A cellular process phenotype in which the occurrence of an RNA catabolic process is decreased.

Genes whose perturbation gives this phenotype (1):
- rnc1 (RNA-binding protein Rnc1): rnc1(S/T6A) (amino_acid_mutation, Not assayed or wild type, quantitative PCR) PMID:31911490; rnc1(m3KH) (amino_acid_mutation, Not assayed or wild type, quantitative PCR) PMID:31911490

Further genes annotated to more specific terms (19):
arz1, cid14, cid16, dri1, efm2, isp6, npp106, nrd1, pab2, pek1, pmk1, pnu1, rae1, red1, red5, rpm1, scw1, ste11, zfs1

Identifier: FYPO:0003552
Synonyms: decreased RNA breakdown; decreased RNA catabolism; decreased RNA degradation; reduced RNA catabolic process
Parent terms: is a abnormal RNA catabolic process
Child terms with annotated genes: decreased RNA catabolic process during vegetative growth (15); decreased RNA catabolic process during nitrogen starvation (3); decreased RNA catabolic process during glucose starvation (1)
